# ZNF679 (zinc finger protein 679)

Organism: Homo sapiens
Source: ChEA3 tissue library, lymphatic
Content: genes co-expressed with the factor in samples of this tissue

Co-expressed genes (300):
OR4G2P, NUTF2P4, AC098817.5, LGALS16, NEK2P2, TCP11X3P, GEMIN8P2, DUX4L28, RP11-754I20.1, CTD-2008P7.5, AC019185.2, ANKRD26P2, AF228730.13, KNOP1P5, TOPORSLP, CLNS1AP1, OR7E35P, TIMM8BP1, PCMTD1P1, E2F6P2, RP11-613H2.3, RP11-434J24.2, TMPRSS11F, MTCYBP13, RP11-640N20.9,
RP11-56P9.5, RPS26P15, RP11-447E20.1, RP11-2G1.2, CYCSP20, RP11-272G22.3, AP001187.11, SETP12, AC005740.3, C1GALT1P2, RP11-555H23.1, GYG1P2, CTD-2530H12.5, FAT1P1, USP17L15, RP11-369K17.2, AC004987.10, RP11-58A17.2, RP11-275A14.1, RP11-700P18.1, HMGB3P6, RP11-597A11.4, NANOGNBP1, KRTAP9-9, KRT18P3,
GARIN5B, EIF4BP8, NDFIP1P1, DUSP21, CAP1P2, OR11N1P, FABP5P12, AL356585.1, AL356585.2, RP5-1053E7.3, RP11-334A14.2, RPL23AP24, DHH, ZNF735, TRIM64C, CASKIN1, SAR1AP4, CYP2C59P, OR8D4, RP11-288G3.4, RP11-432M8.9, ABC12-47964100C23.1, RP11-439E19.6, AIFM1P1, NEK4P3,
RP11-452D2.1, RP11-52M17.1, DPRXP5, MYL12BP3, DNAJA1P5, AC078899.1, RPL23AP29, RP11-74D3.2, OR6C7P, SLC2A7, ADAM20P3, KRTAP8-1, MRPL9P1, RP11-417D4.1, RAD23BP3, MAPK6P4, AK4P5, PIGFP1, NUS1P4, MTND3P6, DUX4L29, CTB-60E11.11, RP11-570J4.2, RP13-147D17.1, NCOR1P3,
SEPTIN10P1, RP11-480O10.2, IPMKP1, AC024082.4, NF1P7, UBE2WP1, AC007919.18, PGBD4P2, ACTG1P13, CDC27P2, CNOT4P1, RPL32P28, RP11-37J13.1, RP5-1119A7.11, GSTA5, RPS6P7, MFRP, RP11-417L14.1, HMGN2P6, KLK15, CTAGE10P, RP3-455H14.1, MTCO3P28, CHORDC2P, CXXC1P1,
PRR23B, RFC5P1, HPRT1P2, RP11-313I2.10, MTCO3P4, COX6A1P3, MTATP6P4, MTND4P2, AF238380.8, UQCRC2P1, RP11-751K21.1, AKR1B1P6, RP11-58K22.2, NEK4P2, PLAC1, SSX2B, RP11-382H24.2, AC008427.2, FOLH1B, LL22NC03-22A12.12, SLC9A3P2, CNTN5, OR10G4, AC104297.1, RP4-581F12.1,
FGFR3P5, FTMT, PPBPP2, SETP7, ANKRD26P1, AC254952.1, ARMC8P1, HMGN2P24, HSPA9P1, RP11-96J15.1, RP11-279E1.1, DUXAP3, RP4-743O11.1, BCRP6, RPL36AP21, RP11-972L6.2, KRT8P1, OR13C5, MTCO2P8, CSMD1, AC008065.1, CCNQP1, SI, PAGE1, BPIFB4,
OR13C2, RP11-414H17.2, HSPE1P8, AL135791.1, NF1P1, RP11-302F12.2, RP11-521C20.1, C1QBPP1, RP11-158I3.1, BMS1P19, CNGA2, RFPL4AP7, RIMS1, HNRNPFP1, RPS26P5, RP5-1046G13.2, RP11-342M1.6, ADAM9, OR2A3P, RP1-273G13.2, OR11J5P, GARIN2, RP11-512G4.1, CFAP276, RP11-363G10.3,
GLT6D1, ADGRG6, CERS1, OR8B2, FAM231C, SNRPEP3, RP11-500K19.2, RBMY2YP, KCNN2, AC006994.3, DSEL, PRKD1, LIM2, RP11-267D19.2, NIPSNAP3A, GKN2, GAGE12J, ZNF705G, KLHL1, AMD1P2, AKAP8P1, SLITRK3, OR11J2P, CH17-140K24.5, MMP16,
RP11-400G3.3, CTC-830E23.1, AIDA, ZBBX, PPFIA2, MLNR, AC098831.4, RP11-12N13.2, SLC25A6P4, RP3-431C21.1, C16orf78, NCAM2, LRRC31, CNTNAP4, ENKUR, MARK2P15, SLC30A4, FOLH1, RP11-1012A1.7, PRAC1, STXBP5L, KRT18P23, RP11-1081M5.3, FKBP1AP3, PSMC1P13,
SDHDP1, OR51A9P, UBTFL9, EIF3FP1, HOXB13, MTND3P7, LUZP2, EPHA6, BCAP31P1, RP11-379F4.1, SVIP, TFDP3, CPNE3, RP11-760D2.7, RP11-510M2.7, AR, RAP1BP1, EIF4EP3, RP13-685P2.8, RP11-305L7.5, DEFB126, RP11-642D6.1, OR1AA1P, RP11-521A24.1, OPRK1,
RPL36AP6, SEPHS1P6, NDUFAF4P2, RPL18P13, AC113404.1, RP11-810K23.10, NF1P9, SNCB, AL050303.11, RPL36AP40, MANEA, RP3-445O10.1, DUX4L46, RP13-39P12.2, TUFMP1, ADGRV1, RCC2P1, MTCO3P38, WNK4, ZNF519P3, MTND4P17, RP11-810K23.9, OR4A49P, HTR2C, RP11-322E11.1
